NONHSAG046878
Homo sapiens, miEAA, NPInter mature

microRNAs (13):
- hsa-miR-106a-3p
- hsa-miR-106b-3p
- hsa-miR-142-3p
- hsa-miR-188-3p
- hsa-miR-20b-3p
- hsa-miR-370-3p
- hsa-miR-371a-3p
- hsa-miR-495-3p
- hsa-miR-519d-3p
- hsa-miR-526b-3p
- hsa-miR-5590-3p
- hsa-miR-5688
- hsa-miR-93-3p
